milk allergy
Rattus norvegicus, Rat Genome Database disease ontology annotations

A food allergy that results in adverse immune reaction to one or more of the proteins in cow's milk and/or the milk of other animals, which are normally harmless to the non-allergic individual.

Identifier: DOID:4376
Synonyms: milk allergic reaction; milk allergies; Milk Hypersensitivities; milk hypersensitivity
Parent terms: is a food allergy
Child terms with annotated genes: cow milk allergy (4)
Evidence codes: ISO sequence orthology

Genes annotated directly (1):
- Il13 (interleukin 13): ISO PMID:19220774

Further genes annotated to more specific terms (4):
Ezh1, Vps13b, Stxbp1, Psmc5
